Disease: combined oxidative phosphorylation deficiency 52
Species: Xenopus laevis
Database: Alliance of Genome Resources disease annotations
Description: A combined oxidative phosphorylation deficiency characterized by infantile onset, lactic acidemia, hypotonia, respiratory chain complex II and III deficiency, and multisystem organ failure that has material basis in homozygous mutation in the NFS1 gene on chromosome 20q11.
Identifier: DOID:0070425
Synonyms: COXPD52; NFS1-RELATED CONDITION
Parent terms: is a autosomal recessive disease; is a combined oxidative phosphorylation deficiency
Evidence codes: IEA electronic annotation

Associated genes (1):
- nfs1.L (NFS1 cysteine desulfurase L homeolog): implicated via orthology, IEA based on NFS1 (Hsa)
